regulation of smad protein import into nucleus
Homo sapiens, Harmonizome dataset GO Biological Process Annotations

Any process that modulates the rate, frequency or extent of SMAD protein import into the nucleus, i.e. the directed movement of a SMAD proteins from the cytoplasm into the nucleus. Pathway-restricted SMAD proteins and common-partner SMAD proteins are involved in the transforming growth factor beta receptor signaling pathways. (Gene Ontology, GO_0060390)

Link: http://amigo.geneontology.org/amigo/term/GO:0060390
Set type: biological process
Association: gene-biological process associations from curated gene annotations
Measurement: association by literature curation

Genes (13):
TGFB1 DAB2 NODAL RBPMS BMPR1A PARP1 WWTR1 SMAD4 FAM89B TGFB3 TGFBR1 BMP4 PBLD
